Organism: Caenorhabditis elegans
Source: Gene Ontology annotations
Aspect: molecular function
Evidence codes: IBA biological aspect of ancestor; IDA direct assay

Genes annotated directly (1):
- laat-1 (Lysosomal amino acid transporter 1): enables, IDA PMID:22822152; IBA

Further genes annotated to more specific terms (1):
- slc-25A29 (Mitochondrial carnitine/acylcarnitine carrier protein CACL)

GO term: L-lysine transmembrane transporter activity
Enables the transfer of L-lysine from one side of a membrane to the other. L-lysine is 2,6-diaminohexanoic acid.
Identifier: GO:0015189
Parent terms: is a basic amino acid transmembrane transporter activity; is a L-amino acid transmembrane transporter activity
Child terms with annotated genes: high-affinity lysine transmembrane transporter activity (1)
